Organism: Danio rerio
Source: ZFIN single-gene phenotypes, by affected structure or process
Aspect: biological process

Genes whose perturbation gives this phenotype (1):
- birc5b (baculoviral IAP repeat containing 5b): (disrupted) birc5b<p1aiue> ZDB-PUB-130605-11

Phenotype: meiosis II sister chromatid cohesion
The cell cycle process in which sister chromatids of a replicated chromosome are joined along the entire length of the chromosome during meiosis II.
Identifier: GO:0010790
Synonyms: meiotic sister chromatid cohesion involved in meiosis II
Parent terms: is a meiotic sister chromatid cohesion
